Organism: Homo sapiens
Source: Probes & Drugs

Targets (19):
- HDAC3 (histone deacetylase 3): cellular pActivity 8.09
- HDAC1 (histone deacetylase 1): cellular pActivity 8.09
- HDAC9 (histone deacetylase 9): cellular pActivity 8.09
- PPO1: biochemical pActivity 5.42
- HCAR2 (hydroxycarboxylic acid receptor 2): agonist; cellular pActivity 5.31
- HDAC10 (histone deacetylase 10): cellular pActivity 8.09
- PPO3: biochemical pActivity 5.42
- PPO4: biochemical pActivity 5.42
- PPO2: biochemical pActivity 5.42
- HDAC6 (histone deacetylase 6): cellular pActivity 8.09
- HDAC4 (histone deacetylase 4): cellular pActivity 8.09
- TNKS2 (tankyrase 2): cellular pActivity 6.16
- PMVK (phosphomevalonate kinase): competitive inhibitor
- HDAC11 (histone deacetylase 11): cellular pActivity 8.09
- HDAC2 (histone deacetylase 2): cellular pActivity 8.09
- HDAC5 (histone deacetylase 5): cellular pActivity 8.09
- HDAC7 (histone deacetylase 7): cellular pActivity 8.09
- TNKS (tankyrase): cellular pActivity 6.16
- HDAC8 (histone deacetylase 8): cellular pActivity 8.09

Compound: CINNAMIC ACID
